Disease: Loeys-Dietz syndrome 2
Species: Danio rerio
Database: Alliance of Genome Resources disease annotations
Description: A Loeys-Dietz syndrome that has material basis in heterozygous mutation in the TGFBR2 gene on chromosome 3p24.
Identifier: DOID:0070234
Synonyms: AAT3; familial thoracic aortic aneurysm 3; LDS2; Loeys-Dietz Syndrome, Type 2; Loeys-Dietz Syndrome, Type 2b; Marfan syndrome/Loeys-Dietz syndrome/familial thoracic aortic aneurysms and dissections
Parent terms: is a Loeys-Dietz syndrome; is a thoracic aortic aneurysm
Evidence codes: IEA electronic annotation; TAS traceable author statement

Associated genes (2):
- tgfbr2b (transforming growth factor beta receptor 2b): implicated, TAS PMID:41629640 | implicated via orthology, IEA based on TGFBR2 (Hsa)
- tgfbr2a (transforming growth factor beta receptor 2a): implicated via orthology, IEA based on TGFBR2 (Hsa)
